large ribosomal subunit
Sus scrofa, Gene Ontology annotations

The larger of the two subunits of a ribosome. Two sites on the ribosomal large subunit are involved in translation, namely the aminoacyl site (A site) and peptidyl site (P site).

Identifier: GO:0015934
Synonyms: ribosomal large subunit
Parent terms: is a ribosomal subunit
Child terms with annotated genes: organellar large ribosomal subunit (44); cytosolic large ribosomal subunit (111)
Aspect: cellular component
Evidence codes: IBA biological aspect of ancestor; IDA direct assay; IEA electronic annotation

Genes annotated directly (14):
- RPL36AL (ribosomal protein L36a like): part of, IDA PMID:24930395
- RPL14 (ribosomal protein L14): part of, IDA PMID:24930395; IEA
- RPL10 (ribosomal protein L10): part of, IDA PMID:24930395; IEA
- RPL22 (ribosomal protein L22): part of, IDA PMID:24930395
- RPL11 (ribosomal protein L11): part of, IDA PMID:24930395
- RPL27 (ribosomal protein L27): part of, IDA PMID:24930395
- MRPL20 (mitochondrial ribosomal protein L20): part of, IBA
- UBA52 (ubiquitin A-52 residue ribosomal protein fusion product 1): part of, IDA PMID:24930395
- RPL23 (ribosomal protein L23): part of, IDA PMID:24930395; IEA
- RPL31 (ribosomal protein L31): part of, IDA PMID:24930395; IEA
- RPL32 (ribosomal protein L32): part of, IDA PMID:24930395
- RPL29 (ribosomal protein L29): part of, IDA PMID:24930395
- RPL35 (ribosomal protein L35): part of, IDA PMID:24930395; IEA
- RPL6 (ribosomal protein L6): part of, IDA PMID:24930395; IEA

Genes annotated directly: part of, IEA (24):
LOC100627129, F1RGC0, RPL26L1, MRPL30, MRPL32, RPL13A, A0A8W4FGN7, MRPL15, MRPL22, F1SRB7, RPL8, MRPL1, RPL26, RPL17, A0A8W4FP38, A0A287AZ41, A0A8W4FB12, LOC100739087, RPL10L, RPL10A, A0A287BRE8, A0A287B153, F1SLI2, A0A287A3F6

Further genes annotated to more specific terms (118):
A0A286ZJ84, A0A286ZN03, A0A286ZYG1, A0A287A0X9, A0A287AF12, A0A287ATQ7, A0A287AW71, A0A287AZ95, A0A287B0X4, A0A287B539, A0A287B8F8, A0A287BCR5, A0A287BHR5, A0A287BLX7, A0A287BM12, A0A287BPV7, A0A287BRW3, A0A4X1U758, A0A4X1VT12, A0A5G2QBT0, A0A5G2QHB8, A0A5G2QST0, A0A5G2QVN8, A0A5G2RDX8, A0A8D0ZHN3,
A0A8D1WB16, A0A8W4F6T5, A0A8W4F8X4, A0A8W4F9H8, A0A8W4FAV9, A0A8W4FCJ8, A0A8W4FFU5, A0A8W4FH30, A0A8W4FH69, A0A8W4FHC3, A0A8W4FIN6, A0A8W4FJQ4, A0A8W4FKD0, A0A8W4FKH5, A0A8W4FKQ6, A0A8W4FKY3, A0A8W4FLJ0, A0A8W4FMI9, A0A8W4FMK5, A0A8W4FNS9, A0A8W4FNU7, A0A8W4FP10, A0A8W4FQJ6, F1RNZ2, F1SBK3,
F2Z522, GADD45GIP1, I3L8K3, I3LBH4, LOC100155659, LOC102163847, MRPL10, MRPL11, MRPL12, MRPL13, MRPL16, MRPL17, MRPL18, MRPL19, MRPL2, MRPL23, MRPL24, MRPL3, MRPL33, MRPL34, MRPL36, MRPL37, MRPL38, MRPL4, MRPL40,
MRPL41, MRPL42, MRPL43, MRPL44, MRPL46, MRPL47, MRPL49, MRPL50, MRPL51, MRPL52, MRPL54, MRPL55, MRPL57, MRPL58, MRPL9, RPL12, RPL13, RPL15, RPL18, RPL18A, RPL19, RPL21, RPL23A, RPL28, RPL3,
RPL30, RPL34, RPL35A, RPL36, RPL36A, RPL37, RPL37A, RPL38, RPL39, RPL3L, RPL5, RPL7, RPL7A, RPL7L1, RPLP0, RPLP1, RPLP2, ZCCHC17
